molybdopterin cofactor binding
Aspergillus nidulans FGSC A4, Gene Ontology annotations

Binding to a molybdopterin cofactor (Moco), essential for the catalytic activity of some enzymes, e.g. sulfite oxidase, xanthine dehydrogenase, and aldehyde oxidase. The cofactor consists of a mononuclear molybdenum (Mo-molybdopterin) or tungsten ion (W-molybdopterin) coordinated by one or two molybdopterin ligands.

Identifier: GO:0043546
Synonyms: Moco binding
Parent terms: is a binding
Aspect: molecular function
Evidence codes: IBA biological aspect of ancestor; IEA electronic annotation; ISS sequence or structural similarity

Genes annotated directly (5):
- ANIA_08058 (putative sulfite oxidase): enables, IBA
- ANIA_08449 (putative nitrate reductase): enables, IBA
- ANIA_09037 (molybdopterin oxidoreductase family protein): enables, IEA
- hxA (xanthine dehydrogenase hxA): enables, ISS
- niaD (nitrate reductase niaD): enables, IEA
